CHEMBL1528814
Homo sapiens, Probes & Drugs

Targets (33):
- ALDH1A1 (aldehyde dehydrogenase 1 family member A1): biochemical pActivity 5.05
- AMPC: biochemical pActivity 4.95
- APBA1 (amyloid beta precursor protein binding family A member 1): biochemical pActivity 5.12
- APEX1 (apurinic/apyrimidinic endodeoxyribonuclease 1): biochemical pActivity 4.8
- BCL2A1 (BCL2 related protein A1): biochemical pActivity 5.96
- BLM (BLM RecQ like helicase): biochemical pActivity 4.8
- CACNA1B (calcium voltage-gated channel subunit alpha1 B): biochemical pActivity 5.12
- CBFB (core-binding factor subunit beta): biochemical pActivity 4.81
- DUSP6 (dual specificity phosphatase 6): biochemical pActivity 4.86
- FBXO3 (F-box protein 3): biochemical pActivity 4.8
- FFP: biochemical pActivity 5.1
- FOSB (FosB proto-oncogene, AP-1 transcription factor subunit): cellular pActivity 4.54
- GAPDH (glyceraldehyde-3-phosphate dehydrogenase): biochemical pActivity 4.05
- HPGD (15-hydroxyprostaglandin dehydrogenase): biochemical pActivity 4.45
- HSD17B10 (hydroxysteroid 17-beta dehydrogenase 10): biochemical pActivity 5.3
- HSPA1A (heat shock protein family A (Hsp70) member 1A): biochemical pActivity 5.2
- HSPA8 (heat shock protein family A (Hsp70) member 8): biochemical pActivity 4.6
- JUND (JunD proto-oncogene, AP-1 transcription factor subunit): cellular pActivity 4.88
- KDM4E (lysine demethylase 4E): biochemical pActivity 4.4
- L3MBTL1 (L3MBTL histone methyl-lysine binding protein 1): biochemical pActivity 5.9
- MAPT (microtubule associated protein tau): biochemical pActivity 4.8
- MASP2 (MBL associated serine protease 2): biochemical pActivity 4.2
- MEX-5: biochemical pActivity 5.08
- POLB (DNA polymerase beta): biochemical pActivity 5.75
- POS-1: biochemical pActivity 4.71
- PTPN7 (protein tyrosine phosphatase non-receptor type 7): biochemical pActivity 5.42
- RECQL (RecQ like helicase): biochemical pActivity 5.05
- RORC (RAR related orphan receptor C): biochemical pActivity 5.25
- RUNX1 (RUNX family transcription factor 1): biochemical pActivity 4.81
- TDP1 (tyrosyl-DNA phosphodiesterase 1): biochemical pActivity 6.25
- TGR: biochemical pActivity 5.15
- THRB (thyroid hormone receptor beta): biochemical pActivity 4.4
- UBE2N (ubiquitin conjugating enzyme E2 N): biochemical pActivity 4.72
